Organism: Mus musculus
Source: MSigDB 2026.2.Mm, GO biological process

Members (19):
Aanat, Crebbp, Ep300, Gnmt, Hhat, Hhatl, Kat2b, Map6d1, Naa11, Naa20, Naa50, Naa60, Naa80, Nmt1, Nmt2, Ntmt1, Ntmt2, Ppm1a, Ppm1b

Set: GOBP_N_TERMINAL_PROTEIN_AMINO_ACID_MODIFICATION
N-terminal protein amino acid modification
Exact source: GO:0031365
